Organism: Homo sapiens
Source: TargetScanHuman 8.0
Method: default predictions from seed matches in 3' UTRs; a lower score predicts stronger repression

Cumulative weighted context++ score -0.4 or lower (16):
SLC25A40 HMGCS1 PGPEP1L ATXN3 XKR4 NFAT5 DCP1B KLRC4 PBRM1 CYSTM1 PPWD1 PTEN CNR1 AL590452.1 CDK6 PDCL3

Score from -0.4 to -0.2 (89):
- ACBD4 (acyl-CoA binding domain containing 4)
- ACTRT3 (actin related protein T3)
- B3GALT2 (beta-1,3-galactosyltransferase 2)
- BACH1 (BTB domain and CNC homolog 1)
- BBC3 (BCL2 binding component 3)
- BCAP29 (B cell receptor associated protein 29)
- BEND6 (BEN domain containing 6)
- BHLHE40 (basic helix-loop-helix family member e40)
- C1orf87 (chromosome 1 open reading frame 87)
- C1QTNF7 (C1q and TNF related 7)
- CAMK1 (calcium/calmodulin dependent protein kinase I)
- CAV2 (caveolin 2)
- CBX3 (chromobox 3)
- CCDC186 (coiled-coil domain containing 186)
- CGGBP1 (CGG triplet repeat binding protein 1)
- CKS1B (CDC28 protein kinase regulatory subunit 1B)
- CLPTM1L (CLPTM1 like)
- DLGAP1 (DLG associated protein 1)
- DNAJA2 (DnaJ heat shock protein family (Hsp40) member A2)
- EIF1 (eukaryotic translation initiation factor 1)
- EIF1B (eukaryotic translation initiation factor 1B)
- ELF1 (E74 like ETS transcription factor 1)
- ELP1 (elongator acetyltransferase complex subunit 1)
- EMSY (EMSY transcriptional repressor, BRCA2 interacting)
- ENAH (ENAH actin regulator)
- EVI5 (ecotropic viral integration site 5)
- FAM171B (family with sequence similarity 171 member B)
- FBXO34 (F-box protein 34)
- GABRA5 (gamma-aminobutyric acid type A receptor subunit alpha5)
- GTF3C6 (general transcription factor IIIC subunit 6)
- GUCY1A2 (guanylate cyclase 1 soluble subunit alpha 2)
- GULP1 (GULP PTB domain containing engulfment adaptor 1)
- H3-3A (H3.3 histone A)
- HIVEP1 (HIVEP zinc finger 1)
- JAKMIP2 (janus kinase and microtubule interacting protein 2)
- JUND (JunD proto-oncogene, AP-1 transcription factor subunit)
- KCTD14 (potassium channel tetramerization domain containing 14)
- LEFTY2 (left-right determination factor 2)
- LUM (lumican)
- LYSMD3 (LysM domain containing 3)
- MATCAP2 (microtubule associated tyrosine carboxypeptidase 2)
- MORF4L2 (mortality factor 4 like 2)
- MRPS23 (mitochondrial ribosomal protein S23)
- MSANTD2 (Myb/SANT DNA binding domain containing 2)
- NHLH2 (nescient helix-loop-helix 2)
- NMNAT2 (nicotinamide nucleotide adenylyltransferase 2)
- NOCT (nocturnin)
- NUTF2 (nuclear transport factor 2)
- OTUD3 (OTU deubiquitinase 3)
- PHOX2B (paired like homeobox 2B)
- PITX2 (paired like homeodomain 2)
- PLA2G12B (phospholipase A2 group XIIB)
- PLEKHA8 (pleckstrin homology domain containing A8)
- PROS1 (protein S)
- PRR14 (proline rich 14)
- PRRG1 (proline rich and Gla domain 1)
- PTPN12 (protein tyrosine phosphatase non-receptor type 12)
- RAB5A (RAB5A, member RAS oncogene family)
- RAD23B (RAD23 nucleotide excision repair protein B)
- RBM18 (RNA binding motif protein 18)
- RDH10 (retinol dehydrogenase 10)
- RORB (RAR related orphan receptor B)
- RP11-676J12.7
- RWDD4 (RWD domain containing 4)
- SCD5 (stearoyl-CoA desaturase 5)
- SERP1 (stress associated endoplasmic reticulum protein 1)
- SHOC2 (SHOC2 leucine rich repeat scaffold protein)
- SHTN1 (shootin 1)
- SLA2 (Src like adaptor 2)
- SLC26A3 (solute carrier family 26 member 3)
- SLC35F5 (solute carrier family 35 member F5)
- SLC46A3 (solute carrier family 46 member 3)
- SNX13 (sorting nexin 13)
- SOCS5 (suppressor of cytokine signaling 5)
- SOCS6 (suppressor of cytokine signaling 6)
- SRFBP1 (serum response factor binding protein 1)
- SRSF7 (serine and arginine rich splicing factor 7)
- STT3B (STT3 oligosaccharyltransferase complex catalytic subunit B)
- TAOK1 (TAO kinase 1)
- TCF7L2 (transcription factor 7 like 2)
- TMEM135 (transmembrane protein 135)
- TMEM154 (transmembrane protein 154)
- TMX3 (thioredoxin related transmembrane protein 3)
- UBP1 (upstream binding protein 1)
- VASH2 (vasohibin 2)
- WDR45B (WD repeat domain 45B)
- ZC3H7A (zinc finger CCCH-type containing 7A)
- ZMAT2 (zinc finger matrin-type 2)
- ZNF207 (zinc finger protein 207)

Score weaker than -0.2, or not scored (522):
ABHD18, ABI2, AC026703.1, ACP1, ACTR3, ACVR1C, ADAM10, ADARB2, ADCY5, ADCY6, AFG2A, AGFG1, AGO1, AGO3, AGO4, AK5, AKT3, AL021546.6, ALG14, ANKHD1, ANKRD17, ANKRD50, ANKS1B, AP5M1, APC,
APLN, APTX, ARCN1, ARFGEF1, ARFGEF3, ARHGAP19, ARHGAP26, ARHGAP36, ARHGAP5, ARHGEF12, ARHGEF17, ARID4B, ARPP19, ASXL2, ASXL3, ATF3, ATL3, ATP10A, ATP8A2, ATRX, AVL9, BCKDHB, BCKDK, BCL2L11, BDNF,
BLOC1S5, BMAL1, BMPR1A, BMPR2, BNC2, BRIP1, BRMS1L, BTAF1, C17orf100, C1orf122, C3orf62, C8orf44-SGK3, C9, CA5B, CACNA1C, CACYBP, CADM1, CAMK1D, CAMK2D, CAND1, CAST, CBLL1, CBS, CCDC171, CCND2,
CCNT1, CCNT2, CCNY, CD3G, CDCA2, CDH4, CDK4, CDS1, CELF1, CELF2, CEP41, CEP57L1, CEP76, CFTR, CHD1, CLASP1, CLOCK, CLPB, CLUH, CNBP, CNIH1, CNKSR3, CNOT7, COA4, COL8A1,
CPT1A, CRISPLD1, CSNK1G1, CSRNP3, CTDSP1, CTDSPL2, CTIF, CTNNA2, CUL3, CUL4A, CWC15, CXCL13, CXCR5, CXXC4, CYFIP2, DBR1, DBX2, DCAF7, DCBLD2, DCLK1, DCP2, DENND6A, DHX33, DHX40, DIRAS2,
DLD, DMWD, DNAJC30, DNAL1, DPYSL2, DPYSL3, DSCAML1, DSEL, DSG2, ECD, EIF3M, EIF5, EIF5A2, ELF2, ELL, ELOVL5, EMC2, EMC7, EN2, ERLIN2, ERO1B, ESRRG, F11R, FAM204A, FBN1,
FBXO11, FBXO9, FGF7, FGFR2, FHOD3, FOXD3, FOXJ2, FOXJ3, FSTL4, FUT8, FYB1, FZD2, G3BP1, G3BP2, GABPB2, GALNT7, GAN, GATAD2B, GATC, GCA, GDAP1, GDNF, GEMIN8, GGNBP2, GHR,
GIPC2, GK5, GLI3, GLIS3, GMEB1, GNPNAT1, GOSR1, GPR137C, GPR158, GREM2, GRIK2, GRIK3, GRIN2A, GRINA, GRK3, GRM1, GTF2E1, H3-3B, HAPSTR1, HAS2, HCFC2, HEPHL1, HHIP, HIF1A, HMGB3,
HNRNPA3, HOXB5, HS3ST3B1, HSPA12A, HSPA13, HTRA1, HTRA3, IARS1, IGDCC4, IGF1, IGF1R, IGF2BP1, IKZF3, IL12B, IL6ST, ILDR1, IMPACT, IRAK3, IRS1, ITGA10, ITGB1BP1, ITGB3BP, JADE2, KCMF1, KCNK1,
KCTD10, KDM5B, KDM5C, KIAA1549, KIF2A, KIF5C, KIT, KLF11, KLF7, KLHL6, KLHL8, KNTC1, KPNA1, KRT85, LAMP5, LANCL2, LCOR, LDLRAP1, LGALSL, LIF, LMO1, LMOD2, LMOD3, LMX1A, LRP1B,
LRRC4C, LRTM2, LUC7L3, MACC1, MAP2K6, MAPK10, MARCHF7, MAT2A, MBD5, MBTPS2, MCC, MCTP1, MDM4, MEGF9, MGA, MINDY1, MINDY2, MMD, MMGT1, MOSPD2, MPLKIP, MRPL45, MSL2, MTCL1, MTDH,
MTF1, MTUS1, MYO10, NAALADL2, NABP1, NADK, NCKAP1L, NDUFC2-KCTD14, NEGR1, NETO2, NEXMIF, NFE2L1, NFIB, NFIC, NHERF2, NKAP, NNT, NOVA1, NPAS2, NPAS3, NPR3, NR2C1, NR6A1, NRG3, NSD1,
NSG2, NUP88, OPCML, ORAI3, OSBPL6, OTUD4, P4HA1, P4HA2, PARP16, PAWR, PCDH10, PCSK1, PDGFA, PDGFRA, PEX26, PFDN4, PGK1, PHF24, PHF8, PIGM, PIP4K2B, PITPNB, PKNOX1, PLCB1, PLCXD3,
PLEKHA2, PLEKHH1, PNOC, POLR1C, POLR3H, PPARGC1A, PPM1D, PPP1R3E, PPP2R2B, PPP4R1L, PRDM6, PRICKLE2, PRKAB2, PRMT6, PRPF40A, PRRC2B, PSD3, PTCHD1, PTCHD3, PTPN11, PTPN14, PTPRB, PURB, PYGO1, PYURF,
QTMAN, RAB2B, RAB5B, RAD51D, RAD54L2, RALGAPA2, RANBP6, RAP2B, RAPH1, RASGRF1, RB1CC1, RBM23, RBM39, RBM48, RCAN2, RNF152, RNF20, ROCK1, RORA, RP11-192H23.4, RP11-195F19.5, RPP14, RPRD1A, RPS6KA3, RRM2B,
RRP8, RSKR, RTCB, RTF1, RTKN2, RUFY1, RYBP, SACK1A, SAMD1, SAP18, SAR1B, SART3, SCARB2, SCYL3, SEMA3A, SERINC4, SETD7, SFPQ, SFSWAP, SGK3, SHANK3, SHC3, SHROOM3, SIK2, SIPA1L3,
SIRT1, SIRT3, SLC22A17, SLC25A16, SLC25A51, SLC30A4, SLC35G1, SLC38A2, SLC39A1, SLC4A4, SLC7A2, SLC9A7, SLIT2, SMAD9, SMARCA5, SMARCE1, SNIP1, SNTB2, SOX7, SPATS2, SPPL3, SPTSSA, SRP9, SSX2IP, STAC2,
STAMBPL1, STAU2, STRBP, STRIP2, STXBP6, SUN1, SUV39H2, SVEP1, SYNCRIP, SYNE2, SZRD1, SZT2, TACC1, TACC2, TAF4B, TANC2, TAOK3, TBC1D4, TBC1D8, TBL1X, TLNRD1, TMEM170A, TMEM255A, TMEM70, TNFRSF9,
TNIK, TOR1A, TOR1AIP1, TRAF3, TRAF3IP2, TRERF1, TRIM44, TRPM3, TRPS1, TSC22D1, TSC22D2, TSHR, TSHZ2, TSPOAP1, TTC39C, TYRO3, UBE2I, UBE2K, UBN2, UBQLN1, UBR2, UBTD2, UBXN2A, UFL1, ULK2,
UNC45B, UPF2, USB1, USP31, USP47, USP48, VCAN, VMA22, VPS26B, WASL, WDR37, WDR83OS, WNT2B, WNT3, WWC2, XIAP, XKR9, XXYLT1, YAF2, YBX1, YEATS2, YIPF4, YIPF6, YTHDF2, YY1,
ZBTB10, ZBTB20, ZBTB43, ZC3H12B, ZDHHC13, ZFHX3, ZFHX4, ZFX, ZIC2, ZMYM3, ZNF281, ZNF292, ZNF621, ZNF623, ZNF639, ZNF641, ZNF668, ZNF704, ZNF770, ZNF793, ZRANB3, ZZZ3

microRNA family: miR-494-3p (seed GAAACAU)
Members: hsa-miR-494-3p UGAAACAUACACGGGAAACCUC
